Adenylate cyclase type 2 (ADCY2)
Therapeutic Target Database, literature-reported target

Gene: ADCY2
Synonyms: ADCY2
Class: Phosphorus-oxygen lyase
EC number: EC 4.6.1.1
Function: This is a membrane-bound, calmodulin-insensitive adenylyl cyclase.

Drugs by highest clinical status
Investigative: 2',5'-DIDEOXY-ADENOSINE 3'-MONOPHOSPHATE (inhibitor); Forskolin (inhibitor)
